Gene set: somatic diversification of immune receptors
Species: Homo sapiens
Database: Harmonizome dataset GO Biological Process Annotations 2015
Description: The somatic process allowing for the production of immune receptors whose specificity is not encoded in the germline genomic sequences. (Gene Ontology, GO_0002200)
Link: http://amigo.geneontology.org/amigo/term/GO:0002200
Set type: biological process

Genes (41):
- MLH1 (mutL homolog 1)
- PRKDC (protein kinase, DNA-activated, catalytic subunit)
- LIG4 (DNA ligase 4)
- RAG1 (recombination activating 1)
- XRCC6 (X-ray repair cross complementing 6)
- HSPD1 (heat shock protein family D (Hsp60) member 1)
- POLQ (DNA polymerase theta)
- BCL11B (BCL11 transcription factor B)
- MSH3 (mutS homolog 3)
- TCF3 (transcription factor 3)
- AICDA (activation induced cytidine deaminase)
- CD40LG (CD40 ligand)
- PMS2 (PMS1 homolog 2, mismatch repair system component)
- POLM (DNA polymerase mu)
- DCLRE1C (DNA cross-link repair 1C)
- RNF8 (ring finger protein 8)
- RNF168 (ring finger protein 168)
- NBN (nibrin)
- MSH2 (mutS homolog 2)
- EXO1 (exonuclease 1)
- SWAP70 (switching B cell complex subunit SWAP70)
- LIG1 (DNA ligase 1)
- XRCC4 (X-ray repair cross complementing 4)
- EXOSC3 (exosome component 3)
- MSH6 (mutS homolog 6)
- ERCC1 (ERCC excision repair 1, endonuclease non-catalytic subunit)
- HMGB2 (high mobility group box 2)
- EXOSC6 (exosome component 6)
- ATM (ATM serine/threonine kinase)
- DCAF1 (DDB1 and CUL4 associated factor 1)
- CTNNBL1 (catenin beta like 1)
- POLL (DNA polymerase lambda)
- NUGGC (nuclear GTPase, germinal center associated)
- BATF (basic leucine zipper ATF-like transcription factor)
- LIG3 (DNA ligase 3)
- LEF1 (lymphoid enhancer binding factor 1)
- RAG2 (recombination activating 2)
- TCF7 (transcription factor 7)
- HMGB1 (high mobility group box 1)
- UNG (uracil DNA glycosylase)
- ADAR (adenosine deaminase RNA specific)
